GO term: error-prone translesion synthesis
Species: Candida albicans SC5314
Database: Gene Ontology annotations
Description: The conversion of DNA-damage induced single-stranded gaps into large molecular weight DNA after replication by using a specialized DNA polymerase or replication complex to insert a defined nucleotide across the lesion. This process does not remove the replication-blocking lesions and causes an increase in the endogenous mutation level. For example, in E. coli, a low fidelity DNA polymerase, pol V, copies lesions that block replication fork progress. This produces mutations specifically targeted to DNA template damage sites, but it can also produce mutations at undamaged sites.
Identifier: GO:0042276
Synonyms: mutagenic PRR
Parent terms: is a translesion synthesis
Aspect: biological process
Evidence codes: IBA biological aspect of ancestor; IEA electronic annotation; IMP mutant phenotype

Genes annotated directly (5):
- DPB2 (DNA polymerase epsilon noncatalytic subunit): involved in, IBA
- POL30 (proliferating cell nuclear antigen): acts upstream of or within, IEA
- RAD32 (DNA-directed DNA polymerase eta): involved in, IBA
- REV1: acts upstream of or within, IMP PMID:39619432 | involved in, IBA
- REV3 (Rev3p): involved in, IBA
